Eleutherococcus trifoliatus: curated Gene Ontology annotations
Source: UniProt-GOA
Evidence codes: IDA direct assay

green leaf volatile biosynthetic process (biological process, GO:0010597)
- COP (Sesquiterpene synthase Cop): involved in, IDA

sesquiterpene biosynthetic process (biological process, GO:0051762)
- COP: involved in, IDA

alpha-copaene synthase activity (molecular function, GO:0102877)
- COP: enables, IDA

terpene synthase activity (molecular function, GO:0010333)
- COP: enables, IDA
